non-syndromic X-linked intellectual disability 106
Homo sapiens, Rat Genome Database disease ontology annotations

A non-syndromic X-linked intellectual disability that has material basis in hemizygous mutation in OGT on chromosome Xq13.1.

Identifier: DOID:0080240
Synonyms: INTELLECTUAL DISABILITY, X-LINKED 106; MRX106; XLID106; X-linked intellectual developmental disorder 106; X-linked mental retardation 106
Parent terms: is a non-syndromic X-linked intellectual disability
Evidence codes: IAGP association of genotype and phenotype

Genes annotated directly (1):
- OGT (O-linked N-acetylglucosamine (GlcNAc) transferase): IAGP from ClinVar; IAGP from OMIM; IAGP from ClinVar PMID:12724313; 6 more
